# early nephron

Organism: Mus musculus
Source: Alliance of Genome Resources curated wild-type expression
Aspect: anatomical structure
Further genes annotated only to more specific terms: 936

Genes expressed here (207):
- Acaa1b: (TS21, RNA in situ) PMID:21491542
- Ace2: (TS20, immunohistochemistry) PMID:22289845
- Adamts1: (TS23, immunohistochemistry) PMID:16061471
- Adamts16: (TS20, RNA in situ) PMID:31242448; (TS23, RNA in situ) PMID:31242448
- Adar: (TS24, RNA in situ) PMID:15226823
- Akr1c6 (aldo-keto reductase family 1, member C6): (TS28, RNA in situ)
- Aktip: (TS26, RNA in situ)
- Ano1: (TS20, RNA in situ); (TS21, RNA in situ) PMID:21491542
- Anpep: (TS28, RNA in situ)
- Arl2bp: (TS20, RNA in situ)
- Basp1: (TS23, immunohistochemistry) PMID:14701728
- Baz2a: (TS23, RNA in situ)
- Bicc1: (TS20, immunohistochemistry) PMID:24594709
- Bmp2: (TS23, RNA in situ); (TS21, RNA in situ); 1 more
- Bmp7: (TS22, knock-in reporter) PMID:16154126; (TS22, RNA in situ) PMID:11084657; 1 more
- C1qbp: (TS23, RNA in situ)
- Capn6 (calpain 6): (TS27, RNA in situ) PMID:29449449; (TS23, RNA in situ) PMID:29449449
- Cbln4: (TS20, RNA in situ) PMID:21491542
- Ccdc182: (TS20, RNA in situ)
- Ccn2: (TS24, RNA in situ) PMID:12712324; (TS22, immunohistochemistry) PMID:10595311
- Ccnd1: (TS23, RNA in situ)
- Ccne2: (TS21, RNA in situ) PMID:21491542
- Cd24a (CD24a antigen): (TS21, RNA in situ); (TS23, RNA in situ)
- Cd99l2: (TS21, RNA in situ)
- Cdh11: (TS21, RNA in situ) PMID:21491542; (TS21, RNA in situ)
- Cdh4: (TS20, RNA in situ) PMID:21491542; (TS20, RNA in situ); 2 more
- Cdh6: (TS23, RNA in situ)
- Chrm3: (TS21, immunohistochemistry) PMID:22077972
- Clcf1 (cardiotrophin-like cytokine factor 1): (TS24, RNA in situ) PMID:15683542
- Cldn6: (TS23, RNA in situ)
- Clp1: (TS20, RNA in situ); (TS20, RNA in situ) PMID:21491542
- Clu: (TS20, RNA in situ)
- Cnbp (cellular nucleic acid binding protein): (TS20, RNA in situ)
- Cntfr: (TS24, RNA in situ) PMID:15683542
- Col4a2: (TS20, RNA in situ)
- Coxfa4: (TS28, RNA in situ)
- Cpb2: (TS21, RNA in situ) PMID:21491542; (TS21, RNA in situ)
- Crim1: (TS22, RNA in situ) PMID:11084657; (TS20, RNA in situ) PMID:11084657
- Cthrc1: (TS22, RNA in situ) PMID:16678498
- Ctxn3 (cortexin 3): (TS21, RNA in situ); (TS20, RNA in situ) PMID:21491542; 1 more
- Cux1: (TS20, RNA in situ) PMID:8840273
- Cyp4x1: (TS21, RNA in situ)
- D130062J21Rik: (TS20, RNA in situ)
- Ddx21: (TS20, RNA in situ)
- Dkk1: (TS21, RNA in situ) PMID:21491542; (TS21, RNA in situ)
- Dld: (TS26, RNA in situ)
- Dll1: (TS22, RNA in situ) PMID:12971992; (TS25, RNA in situ) PMID:12971992
- Dlst: (TS28, RNA in situ)
- Dnmt3a: (TS27, RNA in situ) PMID:30518531
- Dpf3 (double PHD fingers 3): (TS23, RNA in situ)
- Dstyk: (TS21, immunohistochemistry) PMID:35216141
- Eaf2: (TS23, RNA in situ) PMID:14517999
- Elavl1: (TS23, RNA in situ)
- Emb: (TS21, immunohistochemistry) PMID:41673303
- Emid1: (TS25, RNA in situ) PMID:10322635; (TS23, RNA in situ) PMID:10322635
- Emilin1: (TS21, RNA in situ)
- Emx2: (TS23, RNA in situ)
- Enpep: (TS21, RNA in situ) PMID:21491542; (TS21, RNA in situ)
- Epha4: (TS21, RNA in situ) PMID:21491542; (TS21, RNA in situ)
- Eps8l2: (TS26, RNA in situ)
- Etv4: (TS23, RNA in situ)
- Eya1: (TS28, RNA in situ) PMID:21963425; (TS27, RNA in situ) PMID:21963425
- Fbln1: (TS23, immunohistochemistry) PMID:16061471
- Fgf20: (TS23, RNA in situ)
- Fgf8 (fibroblast growth factor 8): (TS22, RNA in situ) PMID:24440154; (TS23, RNA in situ) PMID:24440154
- Fgfr1 (fibroblast growth factor receptor 1): (TS21, immunohistochemistry) PMID:35216141
- Fgfr2: (TS21, immunohistochemistry) PMID:35216141
- Fstl1: (TS22, RNA in situ) PMID:17129766
- Fyttd1: (TS20, RNA in situ)
- Gja1: (TS21, RNA in situ); (TS21, RNA in situ) PMID:21491542; 1 more
- Gpc3: (TS23, RNA in situ)
- Gpm6a: (TS21, immunohistochemistry) PMID:1286213
- Gpm6b: (TS21, immunohistochemistry) PMID:1286213
- Greb1: (TS20, RNA in situ); (TS20, RNA in situ) PMID:21491542
- Gria4: (TS21, RNA in situ)
- Gulp1: (TS21, RNA in situ)
- H1f10: (TS23, immunohistochemistry) PMID:28766996
- Hapln1: (TS23, RNA in situ)
- Hey1: (TS22, RNA in situ) PMID:12971992; (TS25, RNA in situ) PMID:12971992
- Heyl: (TS25, RNA in situ) PMID:12971992; (TS22, RNA in situ) PMID:12971992
- Hipk2: (TS26, RNA in situ)
- Hoxa10: (TS20, RNA in situ) PMID:21491542; (TS20, RNA in situ); 2 more
- Hoxa11: (TS24, immunohistochemistry) PMID:15042701; (TS24, knock-in reporter) PMID:18942146; 4 more
- Hoxa9: (TS21, RNA in situ) PMID:15042701; (TS23, RNA in situ) PMID:15042701; 1 more
- Hoxb6 (homeobox B6): (TS21, RNA in situ) PMID:15042701
- Hoxc5: (TS25, RNA in situ) PMID:15042701; (TS21, RNA in situ) PMID:15042701; 1 more
- Hoxd10: (TS21, RNA in situ) PMID:15042701
- Hoxd4: (TS25, RNA in situ) PMID:15042701; (TS21, RNA in situ) PMID:15042701; 1 more
- Hoxd9: (TS21, RNA in situ) PMID:15042701; (TS23, RNA in situ) PMID:15042701; 1 more
- Hs3st3b1 (heparan sulfate (glucosamine) 3-O-sulfotransferase 3B1): (TS21, RNA in situ)
- Id3: (TS23, RNA in situ)
- Ide: (TS21, RNA in situ) PMID:21491542; (TS21, RNA in situ)
- Ifitm1: (TS20, knock-in reporter) PMID:23115618
- Ints10: (TS20, RNA in situ)
- Irx1: (TS26, RNA in situ) PMID:17875669
- Irx2 (Iroquois homeobox 2): (TS26, RNA in situ) PMID:17875669
- Irx3: (TS26, RNA in situ) PMID:17875669
- Itga4: (TS21, RNA in situ); (TS21, RNA in situ) PMID:21491542
- Jag1: (TS25, RNA in situ) PMID:12971992; (TS20, RNA in situ); 6 more
- Kcnj16: (TS23, RNA in situ) PMID:21267068
- Khsrp: (TS23, RNA in situ)
- Kif5c: (TS21, RNA in situ)
- Lama1: (TS20, RNA in situ) PMID:21491542; (TS20, RNA in situ)
- Lamb1: (TS20, RNA in situ) PMID:21491542
- Lef1: (TS22, immunohistochemistry) PMID:29596840; (TS27, immunohistochemistry) PMID:29449451
- Lfng: (TS25, RNA in situ) PMID:12971992; (TS22, RNA in situ) PMID:12971992
- Lhx1: (TS21, RNA in situ) PMID:21491542; (TS21, RNA in situ); 7 more
- Limk1: (TS24, immunohistochemistry) PMID:21167960; (TS21, immunohistochemistry) PMID:21167960; 1 more
- Ltbp1: (TS21, RNA in situ); (TS21, RNA in situ) PMID:21491542; 2 more
- Mapk1: (TS21, immunohistochemistry) PMID:35216141
- Mapk3: (TS21, immunohistochemistry) PMID:35216141
- Meiob: (TS21, RNA in situ)
- Met: (TS22, RNA in situ) PMID:7822413
- Mid1: (TS22, RNA in situ) PMID:9467009; (TS24, RNA in situ) PMID:9467009
- Mmp14: (TS21, immunohistochemistry) PMID:9648071; (TS21, RNA in situ) PMID:9648071
- Mmp2: (TS21, immunohistochemistry) PMID:9648071
- Msx1: (TS20, RNA in situ)
- Mtap: (TS20, RNA in situ)
- Mtch2: (TS20, RNA in situ)
- Mtor: (TS21, immunohistochemistry) PMID:35216141
- Mxi1: (TS23, RNA in situ)
- Ncam1: (TS20, immunohistochemistry) PMID:11693299; (TS21, immunohistochemistry) PMID:11693299
- Nes: (TS28, RNA in situ)
- Neurl1a: (TS21, RNA in situ) PMID:11997106
- Ngfr: (TS26, immunohistochemistry) PMID:32988586; (TS26, RNA in situ); 3 more
- Niban1: (TS21, RNA in situ)
- Nid2: (TS20, RNA in situ)
- Notch1: (TS22, RNA in situ) PMID:12971992; (TS24, RNA in situ) PMID:15226823; 1 more
- Notch2: (TS22, RNA in situ) PMID:12971992; (TS25, RNA in situ) PMID:12971992
- Npy: (TS21, RNA in situ) PMID:21491542; (TS21, RNA in situ)
- Ofd1: (TS21, RNA in situ)
- Osr1: (TS23, RNA in situ) PMID:21821672
- Osr2: (TS21, RNA in situ); (TS21, RNA in situ) PMID:21491542
- Pacsin2: (TS27, immunohistochemistry) PMID:23235565
- Paics: (TS20, RNA in situ)
- Pamr1 (peptidase domain containing associated with muscle regeneration 1): (TS26, RNA in situ)
- Papss2: (TS21, RNA in situ) PMID:21491542; (TS23, RNA in situ); 1 more
- Pax2: (TS22, immunohistochemistry) PMID:24440154; (TS23, RNA in situ) PMID:24440154; 2 more
- Pax8: (TS21, RNA in situ) PMID:21491542; (TS22, RNA in situ) PMID:24440154; 2 more
- Pcnt: (TS20, RNA in situ) PMID:21491542; (TS20, RNA in situ)
- Pcsk9: (TS20, RNA in situ) PMID:21491542
- Pdgfa: (TS21, RNA in situ) PMID:21491542; (TS21, RNA in situ)
- Pdha1: (TS26, RNA in situ)
- Pepd: (TS21, RNA in situ) PMID:21491542
- Pgam1: (TS20, RNA in situ)
- Phc1: (TS20, RNA in situ)
- Pid1: (TS21, RNA in situ)
- Pknox2: (TS20, immunohistochemistry) PMID:12412021
- Pou3f3: (TS26, RNA in situ) PMID:17875669; (TS21, RNA in situ) PMID:21491542
- Prickle2: (TS21, RNA in situ)
- Prnp: (TS23, RNA in situ)
- Prss23: (TS21, RNA in situ)
- Ptch1: (TS27, RNA in situ); (TS28, RNA in situ)
- Rapgef5: (TS21, RNA in situ) PMID:31163262; (TS20, RNA in situ) PMID:31163262
- Rassf2: (TS23, RNA in situ)
- Rbp1: (TS21, RNA in situ)
- Rem1: (TS23, RNA in situ)
- Rhoa: (TS20, RNA in situ) PMID:21491542
- Rian: (TS23, RNA in situ) PMID:21305344
- Rif1: (TS20, RNA in situ)
- Rspo1: (TS21, RNA in situ)
- S1pr3: (TS21, RNA in situ)
- Sall1: (TS21, RNA in situ) PMID:11231076
- Scin: (TS28, immunohistochemistry) PMID:9819354
- Sema5a: (TS21, RNA in situ)
- Sh3bgrl: (TS20, RNA in situ)
- Sim1: (TS23, RNA in situ) PMID:16545622; (TS20, RNA in situ) PMID:8812055
- Six2: (TS27, RNA in situ) PMID:29449451
- Slc3a1: (TS21, RNA in situ) PMID:21491542
- Slc47a1: (TS28, RNA in situ)
- Slc7a13: (TS28, RNA in situ)
- Smad1: (TS21, immunohistochemistry) PMID:15342483
- Smad2: (TS21, immunohistochemistry) PMID:15342483
- Smad7: (TS20, RNA in situ)
- Smoc2: (TS21, RNA in situ)
- Sostdc1: (TS21, RNA in situ); (TS26, RNA in situ)
- Sox11: (TS21, RNA in situ) PMID:9632656; (TS20, RNA in situ) PMID:23559562; 1 more
- Sox12: (TS26, RNA in situ) PMID:23559562; (TS20, RNA in situ) PMID:23559562
- Sox18: (TS23, RNA in situ)
- Sox4: (TS26, RNA in situ) PMID:23559562; (TS20, RNA in situ) PMID:23559562
- Sparc: (TS23, RNA in situ)
- Srgap1: (TS21, RNA in situ) PMID:26026792
- Stard4: (TS23, RNA in situ)
- Svopl (SV2 related protein homolog (rat)-like): (TS20, RNA in situ) PMID:21491542; (TS20, RNA in situ)
- Tcf21: (TS25, RNA in situ) PMID:15162516
- Tcn2: (TS21, RNA in situ) PMID:21491542
- Tfap2b: (TS21, RNA in situ)
- Tgfa: (TS22, RNA in situ) PMID:15965977
- Tgfbr1: (TS21, RNA in situ) PMID:21491542; (TS21, RNA in situ)
- Tia1 (cytotoxic granule-associated RNA binding protein 1): (TS24, RNA in situ) PMID:8759725
- Timp2: (TS21, immunohistochemistry) PMID:9648071
- Tmem100: (TS21, RNA in situ); (TS21, RNA in situ) PMID:21491542; 3 more
- Tmem147: (TS21, RNA in situ); (TS21, RNA in situ) PMID:21491542
- Tmem176a: (TS26, RNA in situ)
- Tnnc1: (TS26, RNA in situ)
- Traf7: (TS21, immunohistochemistry) PMID:40650197
- Trim37: (TS22, RNA in situ) PMID:11578880
- Trmt10c: (TS26, RNA in situ)
- Tspyl2: (TS23, immunohistochemistry) PMID:12619135; (TS22, immunohistochemistry) PMID:12619135
- Ube2k: (TS21, immunohistochemistry) PMID:35216141
- Ube4b (ubiquitination factor E4B): (TS26, RNA in situ)
- Uqcrh: (TS28, RNA in situ)
- Usp40: (TS27, immunohistochemistry) PMID:28148530; (TS26, immunohistochemistry) PMID:28148530
- Vcan: (TS23, RNA in situ)
- Wnt4: (TS21, RNA in situ) PMID:21491542; (TS21, RNA in situ); 10 more
- Wt1: (TS23, immunohistochemistry) PMID:18618131; (TS23, immunohistochemistry) PMID:14701728; 3 more
- Ywhae: (TS20, RNA in situ) PMID:7750640

Identifier: EMAPA:17954
Parent terms: is a nephron; part of metanephros
Child terms with annotated genes: cortical renal tubule (630); renal vesicle (193); comma-shaped body (168); s-shaped body (370); capillary loop renal corpuscle (172); renal tubule (779); maturing renal corpuscle (341)
